# blue light signaling pathway

Organism: Danio rerio
Source: Gene Ontology annotations
Aspect: biological process
Evidence codes: IEA electronic annotation

The series of molecular signals initiated upon sensing of blue light by photoreceptor molecule, at a wavelength between 400nm and 470nm.

Genes annotated directly (1):
- opn1sw2 (opsin 1 (cone pigments), short-wave-sensitive 2): involved in, IEA

Identifier: GO:0009785
Synonyms: blue light signalling pathway
Parent terms: is a intracellular receptor signaling pathway; is a cellular response to blue light
